Organism: Homo sapiens
Source: TargetScanHuman 8.0
Method: default predictions from seed matches in 3' UTRs; a lower score predicts stronger repression

Cumulative weighted context++ score -0.4 or lower (11):
- ADAMTS9 (ADAM metallopeptidase with thrombospondin type 1 motif 9)
- ADGRE5 (adhesion G protein-coupled receptor E5)
- AKT2 (AKT serine/threonine kinase 2)
- ANKRD44 (ankyrin repeat domain 44)
- KANK2 (KN motif and ankyrin repeat domains 2)
- KLF10 (KLF transcription factor 10)
- MXD1 (MAX dimerization protein 1)
- PCNX4 (pecanex 4)
- RASA2 (RAS p21 protein activator 2)
- S1PR2 (sphingosine-1-phosphate receptor 2)
- TLN2 (talin 2)

Score from -0.4 to -0.2 (19):
- APMAP (adipocyte plasma membrane associated protein)
- CPEB4 (cytoplasmic polyadenylation element binding protein 4)
- DENND2B (DENN domain containing 2B)
- GPR39 (G protein-coupled receptor 39)
- KCNJ2 (potassium inwardly rectifying channel subfamily J member 2)
- LGALSL (galectin like)
- LRRC1 (leucine rich repeat containing 1)
- OTOF (otoferlin)
- PDE4A (phosphodiesterase 4A)
- PDGFRB (platelet derived growth factor receptor beta)
- PIK3R1 (phosphoinositide-3-kinase regulatory subunit 1)
- PIK3R2 (phosphoinositide-3-kinase regulatory subunit 2)
- PLAGL2 (PLAG1 like zinc finger 2)
- PLXNA4 (plexin A4)
- PSD3 (pleckstrin and Sec7 domain containing 3)
- RER1 (retention in endoplasmic reticulum sorting receptor 1)
- SMURF2 (SMAD specific E3 ubiquitin protein ligase 2)
- TADA2B (transcriptional adaptor 2B)
- TEAD1 (TEA domain transcription factor 1)

Score weaker than -0.2, or not scored (4):
CISD3, FBXO33, LPP, PPP4R3A

microRNA family: miR-126-3p.2 (seed GUACCGU)
Members: hsa-miR-126-3p.2 CGUACCGUGAGUAAUAAUGCG
